Organism: Xenopus tropicalis
Source: Alliance of Genome Resources disease annotations
Evidence codes: IEA electronic annotation

Associated genes (27):
- LOC100495802 (myosin-4-like): implicated via orthology, IEA based on Mhc (Dme)
- LOC101730386 (myosin-4-like): implicated via orthology, IEA based on Mhc (Dme)
- clu (clusterin): implicated via orthology, IEA based on CLU (Hsa)
- app (amyloid beta precursor protein): implicated via orthology, IEA based on APP (Hsa)
- fas (Fas cell surface death receptor): marker via orthology, IEA based on FAS (Hsa)
- myh2 (myosin, heavy chain 2, skeletal muscle, adult): implicated via orthology, IEA based on Mhc (Dme)
- ccr2 (chemokine (C-C motif) receptor 2): marker via orthology, IEA based on CCR2 (Hsa)
- dag1 (dystroglycan 1): implicated via orthology, IEA based on DAG1 (Hsa)
- LOC100495065 (myosin-3): implicated via orthology, IEA based on Mhc (Dme)
- LOC100485637 (myosin-7): implicated via orthology, IEA based on Mhc (Dme)
- myh4 (myosin, heavy chain 4, skeletal muscle): implicated via orthology, IEA based on Mhc (Dme)
- sod2 (superoxide dismutase 2): implicated via orthology, IEA based on SOD2 (Hsa)
- myh7b (myosin, heavy chain 7B, cardiac muscle, beta): implicated via orthology, IEA based on Mhc (Dme)
- myh8 (myosin, heavy chain 8, skeletal muscle, perinatal): implicated via orthology, IEA based on Mhc (Dme)
- myh3 (myosin, heavy chain 3, skeletal muscle, embryonic): implicated via orthology, IEA based on MYH2 (Hsa), Mhc (Dme)
- LOC100493121 (myosin-4): implicated via orthology, IEA based on MYH2 (Hsa), Mhc (Dme)
- myh4l (myosin heavy chain 4 like): implicated via orthology, IEA based on Mhc (Dme)
- myh7l (myosin, heavy chain 7, cardiac muscle, beta): implicated via orthology, IEA based on MYH2 (Hsa), Mhc (Dme)
- LOC100495212 (myosin-4-like): implicated via orthology, IEA based on MYH2 (Hsa), Mhc (Dme)
- LOC100495968 (myosin-4): implicated via orthology, IEA based on Mhc (Dme)
- cd36 (CD36 molecule (CD36 blood group)): marker via orthology, IEA based on CD36 (Hsa)
- csnk1a1 (casein kinase 1 alpha 1): marker via orthology, IEA based on CSNK1A1 (Hsa)
- cd36l (CD36 molecule (thrombospondin receptor)-like): marker via orthology, IEA based on CD36 (Hsa)
- tubg1 (tubulin gamma 1): implicated via orthology, IEA based on TUBG1 (Hsa)
- vcp (valosin containing protein): implicated via orthology, IEA based on VCP (Hsa)
- myh13 (myosin, heavy chain 13, skeletal muscle): implicated via orthology, IEA based on MYH2 (Hsa), Mhc (Dme)
- myh15 (myosin heavy chain 15): implicated via orthology, IEA based on Mhc (Dme)

Further genes annotated to more specific terms (12):
- anxa11 (annexin A11)
- egf (epidermal growth factor)
- gne (glucosamine (UDP-N-acetyl)-2-epimerase/N-acetylmannosamine kinase)
- hnrnpa1 (heterogeneous nuclear ribonucleoprotein A1)
- hnrnpa2b1 (heterogeneous nuclear ribonucleoprotein A2/B1)
- hnrnpa3 (heterogeneous nuclear ribonucleoprotein A3)
- hnrnpab (heterogeneous nuclear ribonucleoprotein A/B)
- hnrnpd (heterogeneous nuclear ribonucleoprotein D)
- msi1 (musashi RNA binding protein 1)
- msi2 (musashi RNA binding protein 2)
- psmc5 (proteasome 26S subunit, ATPase 5)
- tnf (tumor necrosis factor)

Disease: inclusion body myositis
A myositis that is characterized by late onset of skeletal muscle inflammation, weakness, and atrophy with cytoplasmic granules and vacuoles in the muscle.
Identifier: DOID:3429
Synonyms: Hereditary Inclusion Body Myopathy; HIBM; IBM; inclusion body myositides; sporadic inclusion body myopathy; sporadic inclusion body myositis
Parent terms: is a myositis
Child terms with annotated genes: inclusion body myopathy with Paget disease of bone and frontotemporal dementia (12); GNE myopathy (1); congenital myopathy 6 (16)
